Metaplasia
Homo sapiens, Harmonizome dataset DisGeNET Gene-Phenotype Associations

Link: https://www.disgenet.org/browser/0/1/0/C0025568
Set type: phenotype
Association: gene-phenotype associations curated from genetic association studies
Measurement: genetic association by data aggregation from genome-wide association and other genetic association studies

Genes (52):
ACSL5 BCL2 BCL6 CASP3 CD1A CDH1 CDKN2A CDX1 CDX2 CLCA1 CLDN2 CLDN3 CLDN4 CLDN5 CLDN7 CTNNB1 CYP2E1 EGF EGFR ESR1 ESR2 FAS FASLG GAST GATA3
GDF15 GSTM1 GSTT1 GUCY2C HSPB1 IL10 IL13 KCNQ1 KRAS KRT20 KRT7 MET MKI67 MMP9 MUC2 PDX1 PGR PTGS2 RAG2 SHH SLPI SMARCA2 SOX2 SPRR1B TP53
VEGFA VILL
